Organism: Saccharomyces cerevisiae S288C
Source: Saccharomyces Genome Database phenotype annotations

Genes whose perturbation gives this phenotype (1):
- OPI1 (transcriptional regulator OPI1): null, classical genetics PMID:23578934

Phenotype: petite-negative (ethidium bromide)
Parent terms: is a petite-negative
